basal proximal dendrite (GO:0150017)
Mus musculus, miEAA, GO Annotations indirect mature

microRNAs (2):
mmu-miR-17-5p, mmu-miR-223-3p
